Organism: Homo sapiens
Source: miEAA, miRWalk Pathways mature

microRNAs (67):
- hsa-miR-124-3p
- hsa-miR-375-3p
- hsa-miR-30a-3p
- hsa-miR-223-3p
- hsa-miR-342-3p
- hsa-miR-101-3p
- hsa-miR-9-5p
- hsa-let-7f-5p
- hsa-miR-19b-3p
- hsa-miR-615-3p
- hsa-miR-205-5p
- hsa-miR-125b-5p
- hsa-miR-335-5p
- hsa-miR-378a-3p
- hsa-miR-21-5p
- hsa-miR-155-5p
- hsa-miR-769-3p
- hsa-miR-31-5p
- hsa-miR-22-3p
- hsa-miR-26b-5p
- hsa-miR-103a-3p
- hsa-miR-590-3p
- hsa-miR-92a-3p
- hsa-miR-30d-5p
- hsa-miR-505-3p
- hsa-miR-199a-5p
- hsa-miR-27b-3p
- hsa-miR-196b-5p
- hsa-miR-96-5p
- hsa-miR-204-5p
- hsa-miR-16-5p
- hsa-miR-148b-3p
- hsa-miR-138-5p
- hsa-miR-324-5p
- hsa-miR-99a-5p
- hsa-miR-324-3p
- hsa-miR-744-5p
- hsa-miR-25-3p
- hsa-miR-17-5p
- hsa-miR-92b-3p
- hsa-miR-1296-5p
- hsa-miR-18a-3p
- hsa-miR-217-5p
- hsa-miR-193b-3p
- hsa-miR-1-3p
- hsa-miR-24-2-5p
- hsa-miR-320a-3p
- hsa-miR-365a-3p
- hsa-miR-505-5p
- hsa-miR-93-5p
- hsa-miR-331-3p
- hsa-miR-26a-5p
- hsa-miR-20a-5p
- hsa-miR-1260b
- hsa-let-7a-5p
- hsa-miR-214-3p
- hsa-miR-122-5p
- hsa-miR-17-3p
- hsa-let-7c-5p
- hsa-miR-132-3p
- hsa-miR-877-5p
- hsa-miR-98-5p
- hsa-miR-197-3p
- hsa-miR-192-5p
- hsa-miR-215-5p
- hsa-miR-484
- hsa-let-7b-5p

microRNA set: WP2012 miRs in Muscle Cell Differentiation
